# Heparan sulfate sulfotransferases (HSSF)

Organism: Drosophila melanogaster
Source: FlyBase gene groups

Members (5):
- Hs6st (Heparan sulfate 6-O-sulfotransferase)
- Hs2st (Heparan sulfate 2-O-sulfotransferase)
- Hs3st-A (Heparan sulfate 3-O sulfotransferase-A)
- Hs3st-B (Heparan sulfate 3-O sulfotransferase-B)
- sfl (sulfateless)

Identifier: FBgg0001130
Parent terms: subgroup of Sulfotransferases (STS)
